# cell outer membrane

Organism: Escherichia coli K-12
Source: Gene Ontology annotations
Aspect: cellular component
Evidence codes: EXP inferred from experiment; HDA high-throughput direct assay; HTP high-throughput experiment; IBA biological aspect of ancestor; IDA direct assay; IEA electronic annotation; IMP mutant phenotype; ISA sequence alignment; ISM sequence model; ISS sequence or structural similarity; NAS non-traceable author statement; RCA reviewed computational analysis

A lipid bilayer that forms the outermost membrane of the cell envelope; enriched in polysaccharide and protein; the outer leaflet of the membrane contains specific lipopolysaccharide structures.

Genes annotated directly (98):
- bamD (outer membrane protein assembly factor BamD): located in, EXP PMID:26900875; EXP PMID:26901871; IDA PMID:30442809; IEA
- fimD (type I fimbriae usher protein): is active in, IBA | located in, IDA PMID:1970114; IEA
- bamC (outer membrane protein assembly factor BamC): located in, EXP PMID:26900875; EXP PMID:26901871; IEA
- csgG (curli secretion channel): located in, IDA PMID:25219853
- ompW (outer membrane protein W): is active in, IBA | located in, IDA PMID:10806384; IDA PMID:15911532; IDA PMID:22534293; IEA
- ynbE (putative intermembrane phospholipid transport lipoprotein YnbE): located in, EXP PMID:38748582; IEA
- rcsF (sensor lipoprotein RcsF): located in, IDA PMID:16740933; IEA
- ydeT (fimbrial usher domain-containing protein YdeT): is active in, IBA
- nanC (N-acetylneuraminate outer membrane channel): is active in, IBA | located in, EXP PMID:19796645; IEA
- fhuA (ferrichrome outer membrane transporter/phage receptor): is active in, IBA | located in, EXP PMID:2066336; EXP PMID:8916906; EXP PMID:9856937; EXP PMID:9865695; 1 more | part of, IMP PMID:2156805
- elfC (putative fimbrial usher protein ElfC): is active in, IBA | located in, IEA; RCA PMID:12192075
- loiP (metalloprotease LoiP): located in, IDA PMID:17909889; IDA PMID:22491786; IEA
- tamB (translocation and assembly module subunit TamB): located in, IDA PMID:22466966
- yghG (outer membrane pilotin): located in, ISS; IEA; ISS PMID:22585966
- pqiC (intermembrane transport lipoprotein PqiC): located in, EXP PMID:27795327; IEA
- mipA (MltA-interacting protein): is active in, IBA | located in, IDA PMID:10806384; IDA PMID:15911532; IDA PMID:22534293; IEA
- ybcH (putative exopolysaccharide secretion system auxiliary component): located in, HDA PMID:32127419
- bamB (outer membrane protein assembly factor BamB): located in, EXP PMID:26900875; EXP PMID:26901871; IDA PMID:30442809; IEA
- lptE (lipopolysaccharide assembly protein LptE): is active in, IBA | located in, IDA PMID:16861298; EXP PMID:21257904; NAS PMID:26370939; IEA
- csgE (curli assembly component CsgE): located in, IDA PMID:16420357; IDA PMID:25219853
- pgpB (phosphatidylglycerophosphatase B): located in, IMP PMID:2846511; IEA
- ydiY (acid-inducible putative outer membrane protein YdiY): located in, HDA PMID:32127419
- tolC (outer membrane channel TolC): located in, IDA PMID:10806384; EXP PMID:15228545; IDA PMID:15911532; EXP PMID:16079137; 5 more
- tonB (Ton complex subunit TonB): located in, NAS PMID:28429713
- ompA (outer membrane protein A): is active in, IBA | located in, EXP PMID:10636850; EXP PMID:10947984; IDA PMID:12509434; EXP PMID:16079137; 4 more
- csgB (curlin, minor subunit): located in, IDA PMID:9383186
- emtA (lytic murein transglycosylase E): located in, IEA; ISM PMID:9642199
- lpoB (outer membrane lipoprotein - activator of MrcB activity): located in, IDA PMID:21183073; IDA PMID:21183074; IEA
- yfaL (putative autotransporter adhesin YfaL): located in, EXP PMID:16522795; IEA
- rsxG (SoxR): located in, IDA PMID:15911532
- mltB (membrane-bound lytic murein transglycosylase B): located in, IDA PMID:7476170; IEA
- phoE (outer membrane porin PhoE): located in, EXP PMID:2464593; IEA
- pal (peptidoglycan-associated outer membrane lipoprotein Pal): is active in, IBA | located in, IDA PMID:115860; EXP PMID:1574003; IDA PMID:15911532; IDA PMID:17309111; 2 more
- yidQ (DUF1375 domain-containing putative lipoprotein YidQ): located in, HDA PMID:32127419
- fecA (ferric citrate outer membrane transporter): is active in, IBA | located in, IDA PMID:15911532; IDA PMID:22534293; IDA PMID:7729419; IEA
- fadL (long-chain fatty acid outer membrane channel/bacteriophage T2 receptor): located in, IDA PMID:3027089; IDA PMID:3286621; IEA
- pqqU (pyrroloquinoline quinone outer membrane transporter): is active in, IBA | located in, IDA PMID:32355044; IEA; ISM PMID:12192075
- pagP (Lipid A palmitoyltransferase): located in, IDA PMID:11013210; IEA
- slyB (outer membrane lipoprotein SlyB): is active in, IBA | located in, IDA PMID:21210718; IEA
- uidC (outer membrane porin family protein UidC): located in, IDA PMID:15774881; IEA
- btuB (cobalamin outer membrane transporter): is active in, IBA | located in, EXP PMID:12652322; NAS PMID:28429713; IDA PMID:2982793; IEA
- yfaZ (putative porin YfaZ): located in, IDA PMID:16522795; IEA
- csgF (curli assembly component CsgF): located in, IDA PMID:16522795; IEA
- flgG (flagellar basal-body rod protein FlgG): located in, IDA PMID:15911532
- lpp (murein lipoprotein): located in, EXP PMID:21219470; EXP PMID:3013869; NAS PMID:322142; IEA
- ychO (putative invasin YchO): is active in, IBA | located in, HDA PMID:32127419
- ompX (outer membrane protein X): is active in, IBA | located in, IDA PMID:30442809; IEA
- mdtP (putative multidrug efflux pump outer membrane channel): located in, IEA; ISA PMID:11257026
- yliI (aldose sugar dehydrogenase YliI): located in, EXP PMID:16522795; IEA
- cirA (Fe-catecholate outer membrane transporter CirA): is active in, IBA | located in, IDA PMID:6337134; IEA
- ynfB (DUF1283 domain-containing protein YnfB): located in, IDA PMID:15911532; HTP PMID:32127419
- yiaT (outer membrane protein YiaT): is active in, IBA | located in, IMP PMID:25790485; IEA
- rlpA (rare lipoprotein RlpA): is active in, IBA | located in, IDA PMID:15911532; IDA PMID:22534293
- exbD (Ton complex subunit ExbD): located in, NAS PMID:28429713
- actS (amidase activator): is active in, IBA
- yaiO (outer membrane protein YaiO): located in, IDA PMID:16522795; IEA
- lptA (lipopolysaccharide transport system protein LptA): is active in, IBA | located in, IDA PMID:20446753
- yeeJ (inverse autotransporter adhesin): is active in, IBA | located in, EXP PMID:28900103; IEA
- chiP (chitooligosaccharide outer membrane channel): located in, IEA; RCA PMID:27226611
- acrZ (multidrug efflux pump accessory protein AcrZ): located in, IDA PMID:21778229
- ompT (omptin family outer membrane protease OmpT): located in, IDA PMID:10806384; IDA PMID:15130122; IDA PMID:15911532; IDA PMID:17309111; 2 more
- lptD (lipopolysaccharide assembly protein LptD): is active in, IBA | located in, IDA PMID:12207697; EXP PMID:16079137; NAS PMID:26370939; IEA
- mepS (peptidoglycan endopeptidase/peptidoglycan L,D-carboxypeptidase): located in, IEA; RCA PMID:18715016
- fepA (ferric enterobactin outer membrane transporter): is active in, IBA | located in, IDA PMID:10806384; IDA PMID:22534293; IDA PMID:6215063; IEA
- ybhC (outer membrane lipoprotein YbhC): is active in, IBA | located in, IDA PMID:10806384; IEA
- ompF (outer membrane porin F): located in, IDA PMID:10806384; IDA PMID:15911532; EXP PMID:16079137; IDA PMID:17309111; 4 more
- digH (divisome localized glycosyl hydrolase): located in, IDA PMID:32152098; IEA
- nfrA (exopolysaccharide secretion system outer membrane protein NfrA): is active in, IBA | located in, IDA PMID:2670887; IEA
- pldA (outer membrane phospholipase A): is active in, IBA | located in, IDA PMID:10806384; IDA PMID:11371166; IDA PMID:6397463; IEA
- ompG (outer membrane porin G): located in, IDA PMID:9721282; IEA; ISM PMID:9721282
- nlpD (murein hydrolase activator NlpD): is active in, IBA | located in, IDA PMID:15513925; IDA PMID:28708841
- yfgH (lipoprotein YfgH): is active in, IBA | located in, IDA PMID:17309111
- exbB (Ton complex subunit ExbB): located in, NAS PMID:28429713
- mltF (membrane-bound lytic murein transglycosylase F): is active in, IBA | located in, IDA PMID:18234673; IEA
- bamA (outer membrane protein assembly factor BamA): located in, IDA PMID:16829683; EXP PMID:23882017; EXP PMID:24619089; EXP PMID:24914988; 3 more
- tamA (translocation and assembly module subunit TamA): is active in, IBA | located in, IDA PMID:16522795; IDA PMID:17214547; IDA PMID:22466966; EXP PMID:24056943; 2 more
- mliC (inhibitor of c-type lysozyme, putative lipoprotein): located in, IDA PMID:18369469; IEA
- yzcX (protein YzcX): located in, IDA PMID:17309111
- appX (cytochrome bd-II accessory subunit AppX): located in, IDA PMID:21778229
- ygiB (DUF1190 domain-containing protein YgiB): located in, IDA PMID:17309111
- bcsC (cellulose synthase outer membrane channel): located in, HDA PMID:32127419
- tsx (nucleoside-specific channel-forming protein Tsx): located in, IDA PMID:2458926; EXP PMID:3276691; EXP PMID:791677; IEA
- bglH (cryptic carbohydrate-specific outer membrane porin): is active in, IBA | located in, IDA PMID:9426150; IEA
- Ag43: located in, IDA PMID:3301815; IEA
- dolP (division and outer membrane stress-associated lipid-binding lipoprotein): located in, IDA PMID:28708841; EXP PMID:33315009; IEA
- fhuE (ferric coprogen/ferric rhodotorulic acid outer membrane transporter): is active in, IBA | located in, IDA PMID:10806384; IEA
- bamE (outer membrane protein assembly factor BamE): located in, EXP PMID:26900875; EXP PMID:26901871; IEA
- lamB (maltose outer membrane channel/phage lambda receptor protein): is active in, IBA | located in, IDA PMID:10806384; IDA PMID:15911532; EXP PMID:16079137; EXP PMID:1988451; 3 more
- lpoA (outer membrane lipoprotein - activator of MrcA activity): located in, IDA PMID:21183073; IDA PMID:21183074; IEA
- yddB (putative TonB-dependent receptor YddB): located in, IDA PMID:24967819; IEA; RCA PMID:12761386
- ompL (putative outer membrane porin L): is active in, IBA | located in, IDA PMID:11080145; IEA
- nlpE (sensor lipoprotein NlpE): located in, EXP PMID:15252048; IDA PMID:7635808; IEA
- mlaA (intermembrane phospholipid transport system - outer membrane lipoprotein MlaA): located in, IEA; RCA PMID:12876315
- ompC (outer membrane porin C): located in, IDA PMID:10806384; IDA PMID:15911532; IDA PMID:17309111; IDA PMID:22534293; 2 more
- bhsA (DUF1471 domain-containing multiple stress resistance outer membrane protein BhsA): located in, IDA PMID:22089859; IEA
- cusC (copper/silver export system outer membrane channel): located in, IEA; RCA PMID:11004187
- mltA (membrane-bound lytic murein transglycosylase A): located in, IDA PMID:9287002; IEA | part of, IDA PMID:9287002
- yqhH (lipoprotein YqhH): located in, ISS; IEA

Genes annotated directly: located in, IEA (20):
pgaB, yiaD, rzoD, flgH, hofQ, GspDalpha, ompN, yddL, blc, mltC, lptM, lolB, yfeN, pgaA, gfcE, rzoR, amiD, wza, slp, ypjA

Genes annotated directly: is active in, IBA | located in, IEA (7):
- ybgQ (putative fimbrial usher protein YbgQ)
- yehB (putative fimbrial usher protein YehB)
- fiu (Fe catecholate outer membrane transporter Fiu)
- htrE (putative fimbrial usher protein HtrE)
- yhcD (putative fimbrial usher protein YhcD)
- yraJ (putative fimbrial usher protein YraJ)
- sfmD (putative fimbrial usher protein SfmD)

Complexes and other annotated entities (4):
- Translocation and assembly module complex: located in, IDA PMID:22466966
- LptDE outer membrane translocon complex: located in, NAS PMID:26370939
- Curli secretion complex: located in, IDA PMID:25219853
- Cobalamin outer membrane transporter complex: located in, NAS PMID:28429713

Further genes annotated to more specific terms (2):
- yaiW (surface-exposed outer membrane lipoprotein)
- ppk (polyphosphate kinase)

Identifier: GO:0009279
Synonyms: outer membrane of cell
Parent terms: is a outer membrane; is a external encapsulating structure; part of cell envelope
Child terms with annotated genes: external side of cell outer membrane (1); periplasmic side of cell outer membrane (10); curli secretion complex (3)
